GO term: checkpoint clamp complex
Species: Candida albicans SC5314
Database: Gene Ontology annotations
Description: Conserved heterotrimeric complex of PCNA-like proteins that is loaded onto DNA at sites of DNA damage.
Identifier: GO:0030896
Synonyms: CCC; Rad9-Hus1-Rad1 (9-1-1) clamp complex
Parent terms: is a nuclear protein-containing complex; part of condensed nuclear chromosome
Aspect: cellular component
Evidence codes: IBA biological aspect of ancestor

Genes annotated directly (3):
- CAALFM_C400030CA (uncharacterized protein): part of, IBA
- DDC1 (Ddc1p): part of, IBA
- MEC3 (Mec3p): part of, IBA
